NCK1
Homo sapiens, Harmonizome dataset Hub Proteins Protein-Protein Interactions

NCK adaptor protein 1. The protein encoded by this gene is one of the signaling and transforming proteins containing Src homology 2 and 3 (SH2 and SH3) domains. It is located in the cytoplasm and is an adaptor protein involved in transducing signals from receptor tyrosine kinases to downstream signal recipients such as RAS. Alternatively spliced transcript variants encoding different isoforms have been found. [provided by RefSeq, Jun 2010] (NCBI Entrez Gene Database, 4690)

Link: http://www.ncbi.nlm.nih.gov/gene/4690
Set type: hub protein
Association: protein-hub protein associations from aggregated protein-protein interaction data
Measurement: association by data aggregation

Genes (239):
ABCG5, ABI1, ABL1, ABL2, ACAP1, ADAM15, AFF2, AGER, AIRE, AKAP6, ANK2, APOL5, ARHGAP32, ARHGEF11, ARHGEF7, ASAP1, ASAP2, ASB16, ASXL1, ATP2A3, BAZ2A, BCAR1, BICRA, BLNK, BRCA1,
BRD4, BRK1, BRPF3, C6, CALR, CAST, CAV2, CBL, CBLB, CCKBR, CCR10, CD3E, CDC27, CELSR2, CELSR3, CHAF1A, CHRD, CKAP5, CNTFR, CNTNAP1, CRK, CSDE1, CSMD2, CSNK1A1, CSNK1G2,
CYFIP2, CYP4F2, DAB2, DAG1, DCC, DLGAP1, DLGAP2, DLGAP3, DLGAP4, DLX4, DNM1, DOCK1, DOCK3, DOK1, DOK2, DRD3, DRD4, DROSHA, DTNBP1, DUSP15, ECT2, EFS, EGFR, EHMT2, EIF2B2,
EIF2S2, ELK3, EPHB1, EPHB2, EPS15, EPX, ERBB3, ERBB4, F2RL2, FAM110A, FANCA, FASLG, FCGR2B, FCGR2C, FLNB, FLNC, FLT1, FLT3, FOXH1, FRS2, FYB1, FYN, GAB2, GABBR1, GAD1,
GHR, GNS, GPR45, GSTZ1, H1-4, HNRNPR, HOXC8, HSPA5, ID4, IL3RA, IRS1, ISG20L2, JAK2, KDR, KHDRBS1, KIF13A, KIFC2, KMT2B, LCP2, LRRC3, MAP2K2, MAP3K14, MAP4, MAP4K1, MAP4K3,
MAP4K4, MAP4K5, MED14, MEPE, MET, MINK1, MTA1, MTA3, MYLK, MYRIP, NCKAP1, NCKAP5, NCKIPSD, NEDD9, NEK8, NELFB, NFASC, NOTCH3, NPHS1, NPVF, NR5A1, NTRK2, NXPH3, OXT, P2RX7,
PAK1, PAK2, PAK3, PAK4, PAK5, PAK6, PALM2AKAP2, PAX3, PAX7, PDGFRA, PDGFRB, PDIA2, PFN1, PHACTR2, PIK3AP1, PIK3C2B, PIK3CD, PKN2, PLAGL2, PLCG1, PNMA2, POLR1B, PRICKLE3, PRX, PSRC1,
PTK2, PTPN4, PXN, RAC1, RAC2, RAC3, RAG1, RALGPS1, RAPGEF1, RASA1, RHOU, RIMS1, RIMS2, RIN3, RP1L1, RPL13, RPP38, RRAS, RYR1, SASH1, SCARF2, SELENON, SEMA7A, SF3B4, SHANK2,
SHANK3, SHROOM2, SLC22A3, SLC23A1, SLC24A1, SNX12, SNX17, SNX3, SNX7, SNX8, SOCS1, SOCS3, SOCS7, SOS1, SOS2, SP1, SPEN, SUV39H2, SYNJ1, SYNJ2, TBK1, TGDS, TGOLN2, TLR9, TMPO,
TNIK, TNK2, TPSAB1, TPSB2, TPX2, TRAIP, TRIM39, TULP1, URB1, VPS13A, WAS, WASF1, WASL, WIPF1
